Gene list: dnaja1
Organism: Homo sapiens
Source: Harmonizome dataset GeneRIF Biological Term Annotations
Set type: biological term
Association: gene-biological term associations from literature-supported statements describing functions of genes
Measurement: association by literature curation
DnaJ (Hsp40) homolog, subfamily A, member 1.  (NCBI Entrez Gene Database, 3301)

Genes (9):
- DNAJB1 (DnaJ heat shock protein family (Hsp40) member B1)
- HSPA1A (heat shock protein family A (Hsp70) member 1A)
- DNAJB4 (DnaJ heat shock protein family (Hsp40) member B4)
- HSPA4 (heat shock protein family A (Hsp70) member 4)
- DNAJA1 (DnaJ heat shock protein family (Hsp40) member A1)
- KCNH2 (potassium voltage-gated channel subfamily H member 2)
- MAPT (microtubule associated protein tau)
- DNAJA2 (DnaJ heat shock protein family (Hsp40) member A2)
- HSPH1 (heat shock protein family H (Hsp110) member 1)
